Organism: Xenopus laevis
Source: Alliance of Genome Resources disease annotations
Evidence codes: IEA electronic annotation

Associated genes (9):
- fas.S (Fas cell surface death receptor S homeolog): marker via orthology, IEA based on FAS (Hsa)
- gstt1.L (glutathione S-transferase theta 1 L homeolog): implicated via orthology, IEA based on GSTT1 (Hsa)
- faslg.L (Fas ligand L homeolog): marker via orthology, IEA based on FASLG (Hsa)
- foxp3.S (forkhead box P3 S homeolog): marker via orthology, IEA based on FOXP3 (Hsa)
- faslg.S (Fas ligand S homeolog): marker via orthology, IEA based on FASLG (Hsa)
- gstm1.S (glutathione S-transferase mu 1 S homeolog): implicated via orthology, IEA based on GSTM1 (Hsa)
- sod2.L (superoxide dismutase 2 L homeolog): implicated via orthology, IEA based on SOD2 (Hsa)
- sod2.S (superoxide dismutase 2 S homeolog): implicated via orthology, IEA based on SOD2 (Hsa)
- foxp3.L (forkhead box P3 L homeolog): marker via orthology, IEA based on FOXP3 (Hsa)

Disease: infectious mononucleosis
A viral infectious disease that results in inflammation, located in pharynx, has material basis in Human herpesvirus 4 (Lymphocryptovirus humangamma4) and has symptom fever, has symptom fatigue, has symptom lymphadenopathy, and has symptom splenomegaly.
Identifier: DOID:8568
Synonyms: Filatov's disease; gammaherpesviral mononucleosis; Glandular Fever; monocytic angina; mononucleosis; Pfeiffer's disease
Parent terms: is a lymphoproliferative syndrome; is a Epstein-Barr virus infectious disease; is a leukocyte disease
